Transcription factor: CBFA2T2 (CBFA2/RUNX1 partner transcriptional co-repressor 2) (part 1 of 2)
Species: Homo sapiens
Database: TFLink, small- and large-scale evidence

Targets (4539):
SLC26A11, ZNF367, KIF1A, TRIM4, RNASEK-C17orf49, DUSP15, TREML1, NOL7, YWHAQ, ZNF628, SEMA4D, TOGARAM1, LPIN1, EPHA2, TMED1, DDOST, AMER1, DMD, CIAO1, COL9A2, EFNA5, ZNF814, METTL23, EIF4G2, GALNT3,
GTF2H1, CDKL2, CRYAB, CA6, ADORA3, PMIS2, ZC3H18, AKR1A1, KLHL26, POLR3A, TXLNA, FERRY3, DIP2B, GP6, LDLRAD1, LNX1, NTRK1, AZIN2, NSL1, CAPG, ZNF207, TMEM263, SLC22A4, DLX3, KCNMB3,
TLNRD1, COG8, FAXDC2, GSS, LACTBL1, CARMIL2, EDNRA, CCAR2, GPR68, RECQL4, CCNT2, NDUFAF5, WNT7B, SEMA4A, GLB1, CUEDC2, ARL6IP6, CCN6, TXNL1, CPEB1, PURA, WNT3, RIPOR3, ZNF782, MIIP,
FLRT1, GCC1, DPYSL5, PERM1, SYNCRIP, OTX1, FANCI, AARSD1, NPTX2, KDM2A, B4GALNT2, GPATCH3, MIR9-1HG, ARMCX2, ATP1B1, ASH2L, PPM1H, WDR97, BGN, ACTG1, PDE3A, DDIT4, CSKMT, CCAR1, HIGD1C,
MYH9, GLS2, MSLNL, NHERF1, AGTRAP, TBX10, CELA2A, C1orf56, AKIRIN1, UTP20, SLC16A13, SIRT1, CYP20A1, ZMAT3, SLC35D4, MAP3K11, GAA, PATZ1, NDST2, FUCA2, YTHDF1, HOXC6, MYL5, SIK3, TPD52L2,
VSIG10L2, POGLUT2, FES, SLC66A2, MBD6, C2orf68, ACTMAP, TLE3, HIRA, CUEDC1, TTL, SGK3, NR0B2, MAPK12, ENTPD6, SYNJ2, FATE1, CASP9, NKPD1, SPRED3, LIMS2, AHI1, ALDH1A2, RAB40C, TP53I11,
GDPD5, TPM4, MOGAT2, INTS6L, EVA1C, CTSD, RNF223, SGIP1, CTNS, PPP1R15A, CLIC4, SOCS2, ADCK5, CTTN, DHPS, MTA2, GUCA1B, RHCE, THUMPD2, STMN3, CLDN6, GNAT2, RBM19, THAP4, TBR1,
HNRNPAB, SAE1, STEEP1, ATP6V0B, LRRC23, AGBL1, SLC7A8, FOXM1, SERPINE1, HDAC3, PRR29, PKM, RPL38, PSMA4, LMTK2, INPP4A, TRMT10B, AJAP1, ATF1, PPP4R1, GTF3A, RARG, IGLV3-10, MIGA2, MFSD11,
CSTF1, LSR, ID2, KLRG1, OXT, THEMIS2, ACAD9, CDK5RAP1, PTGES2, BORCS6, ABTB1, EMG1, DNM1, TUT4, ZNF789, CCDC38, VPS35, CARM1, SCAF1, SUPV3L1, TRERF1, KICS2, ITK, PPIE, INHA,
DEPDC5, RNF207, SAP130, PEAK1, LAMTOR4, MYDGF, CCDC124, LRRC40, GPATCH4, COPE, ACAA1, NUDT6, SNIP1, AREL1, KHSRP, CCND2, LYN, FXYD5, S100A4, CYP2W1, TIMM17A, ADISSP, MSL3, CAPN5, CENPW,
TRPM1, IL15RA, S100A1, PHAF1, SLC37A3, ALDH4A1, TPRG1, ASB16, LETMD1, AP4M1, ZNF273, DEAF1, ZCCHC4, FAM187B, SLC12A7, DIXDC1, TSLIG1, CBX3, H2AZ1, SAMM50, IFT54, UBE2A, TERF1, PHACTR1, CD300LG,
RPL36AL, MCM8, HDHD2, MOCS3, COP1, NCBP2, ADAMTS6, ADCK1, MCM3AP, POP1, AURKAIP1, SPG11, PRAF2, MTX1, BNIP2, MASP2, TRAK2, PI16, OVOL1, PRR5, FAM163A, CA11, S100A10, PIWIL4, CNN2,
HOXD11, TEKT2, COX8A, DUOXA1, OAZ3, PRDX1, CHM, ZNF44, PPP1R12C, KRT80, ZNF358, SLC25A18, FBXL2, SOX21, ITGB4, GNG3, TTF2, DBP, SLC43A1, KBTBD2, EIF2B4, CNTFR, MCM2, SOX18, SFMBT2,
SLC26A2, SLC30A2, ATF4, CPSF3, WDR11, MIEF1, WASF2, TTYH2, ZMYM5, APOLD1, NDUFS6, NOP2, LYRM2, LCAT, IPO4, MRPL12, HOXB2, VAC14, WDR73, CD58, ADRA2A, ZNF106, STXBP2, ZFAND4, LTC4S,
FN3K, TOB2, ISM2, FBXL19, DTNB, SCFD2, UBXN1, ZBTB47, NAA50, IQUB, RNFT2, STAT5A, ZBTB4, FN1, MVD, GREB1, RHBG, ITGB7, ANPEP, LRRC63, TPRG1L, FAM110D, BSND, SEPTIN6, IBTK,
SHISA4, SFRP2, TP73, CSGALNACT2, CLSTN3, CABLES2, FEN1, CHRNA4, RBP5, SCGB2B2, PFN4, FAAH, CD83, SRRM2, PYGM, UTP25, CATSPERZ, NUMBL, ADD2, ATG14, TRPC4AP, MGAT4B, NEUROG1, PLA2G15, TMEM230,
COL2A1, ABRAXAS2, CAMK1, PLD5, FTSJ3, RMND1, ADRA1D, ZNF292, MYBPHL, HACL2, ATP6V1C1, MAPK3, STX5, PET117, TOM1L2, GPD2, PEA15, BORCS8, TIPRL, DSCAML1, GRAMD1A, LOC645967, TSPAN9, ORC6, MACROD1,
FBXO6, SLC4A2, TRAPPC2L, USP12, SEC14L4, UNC13D, TMEM87B, UBAP2L, TTC7A, CALM1, TMC6, TMEM138, PCBP4, ZFTA, ZCWPW1, TMEM9B, UMODL1, ITFG1, PRPF19, NMNAT1, WASHC5, CCRL2, CRTC3, NGFR, ICAM1,
HES1, GYPE, IST1, PDLIM7, IGSF21, AFDN, MAPKAPK3, SGSM2, HHIP, NPTX1, RFX7, TMEM278, CREB3L4, TNFSF12, MCRIP2, PSMA8, PTP4A2, MRPS18C, SP3, CSRNP2, CNN3, SAMD14, SIRAL1, EGFL7, RHAG,
VSIG8, C21orf58, SFI1, AIDA, CEP63, VPS50, CCN5, TCF7, HDAC6, MAPRE2, AFG1L, EDN2, CLSPN, BUB3, INKA2, LAMTOR1, DDX49, UBXN8, KRT7, MYO5B, NGF, SLC22A8, ISG20, CHRDL1, AIP,
TARS2, YARS1, B3GALNT2, FAM76A, ANKRD17, ARHGAP9, CHCT1, DRD1, SIGLECL1, RASAL3, FAM162B, EHD3, DUSP3, NCKAP5L, IGSF9, ZNF584, CLCN5, ZNF451, USP31, KCNK6, ATG3, ERVK3-1, ZCCHC9, CHRDL2, TBCD,
RFLNA, ARMCX1, TMEM200A, CEP89, ACSF2, SLC25A37, FAM234B, SH3GL3, VAMP2, PAQR4, TRIOBP, TRAK1, SKAP1, OPA1, PSMC1, OBSCN, TPH2, EPN2, EPHX1, WWC1, DIO1, PANK2, ZNF516, BLOC1S1, TPRN,
HAGHL, APBA2, MRPL58, POU3F3, PTGDR2, EGR1, EEF1D, DCAF12, PCGF5, HEXB, FAM178B, RASGRF1, PPFIA4, DDX47, ARID1A, LPAR3, COMMD1, TMEM69, OBSL1, ACTR3, NPR2, CIRBP, MPDU1, PSMG4, LNPK,
ANKRD23, GRAMD1C, TMEM123, THOC2, MSH6, TGFBR3, HOXD8, ITGB1, TMEM63B, PTPN6, ZNF496, CD27, ZNF564, CHMP3, SPOCD1, CORO7, RIDA, SSBP4, CCT8, ZNF770, MRC2, CDX1, DNAJB9, FOXP1, TRIM22,
MYL4, BOD1, CDC42SE1, ERO1B, CLMB, ZCCHC17, TVP23A, GAMT, PRSS2, POLR3K, MKNK2, CNGA3, CPEB4, ST3GAL2, PDGFRB, TBL2, KCNG2, CUTA, ECEL1, CALML6, CALR3, CD40, HEMK2, HDAC4, STX3,
APAF1, AKAP8, USP32, SLC13A3, RSPH3, MAP7, CTPS1, KIF2C, CDH24, CENPM, NUDT17, ATP13A2, TGM3, TEAD3, MCRIP1, NUCLEOLIN, ECSCR, ATP5PD, SUMF1, KIAA1328, NEK6, FRYL, CAPZA1, CARD19, LEFTY2,
ZBTB17, FAM117A, ZBTB7B, VENTX, AADACL3, GBE1, TXNDC17, TSC2, NKX2-3, GNPTG, LAMTOR2, ARHGAP45, CFAP161, SLC13A5, ERLEC1, RNF126, CGNL1, INPPL1, AP5B1, SDHB, QRICH2, TAGLN, NSMCE2, GRAMD2A, DDX5,
RHOB, APOD, RAB24, RNF220, ADORA2B, FOXO6, SDF4, TBC1D5, SPATA20, CLPB, ZGPAT, HBEGF, TSPAN2, GRWD1, PDE6D, THRAP3, HSP90B1, NEK2, RNF187, CCDC85C, USO1, SART3, BCAT1, SEMA3F, LPXN,
SUPT4H1, MTMR4, COMMD3-BMI1, GPR6, TBC1D1, ERCC6, YRDC, NPB, ZNF570, SPEM3, R3HDM1, FBXL9P, THPO, STOML1, PPP1R3E, MGAT5B, RPL36, TSEN54, MTFP1, MX1, CD226, TRIM25, RELL1, ANKFY1, DHODH,
NECAP2, KLK13, PRAC2, IPO13, RSPO4, ENC1, EIF2D, C1QTNF2, CERS6, RPS20, C9orf78, NLGN1, RTTN, INSM1, MUTYH, SMAD3, KDM4C, ZNF8, ZNF639, MNMIP1, DNAJC1, MTCH1, SLC9D1, SMCO1, GFER,
SPEF1, IKZF4, CASS4, SRGAP2, PLLP, CHIC1, TM7SF2, KDM7A, SPOPL, ZC3H12D, LIFR, TMEM131L, CCNL2, CARS2, CHRM4, RPS19BP1, CTSA, POLDIP2, GDF9, SLC27A3, RABGEF1, RUSF1, TMEM232, SLC25A10, SEC11C,
SLX9, KHDRBS2, SLC5A7, COL6A5, LRPPRC, STRA6, HSPBAP1, SEPTIN3, CDKL1, SNX27, DPP6, BMP7, USP37, TRIM29, RAD50, RNF144A, SOX30, OOEP, GAPDHS, FNDC11, DYM, HSD17B10, IER2, EIF4EBP3, GALNT16,
ACSL6, SERF2, UBE2O, ZAR1L, ABTB2, HMGN2, GPR148, TCEAL8, HMBS, CCT6B, STX10, ZNF438, MAMLD1, NCAM2, CBR1, HAPLN2, KCNQ2, FHOD1, EXO5, USP24, NUDCD3, ACP6, IER5L, SPRING, PRKCE,
LRFN4, AGPAT2, METTL21A, SNRNP48, EXOSC10, SAT2, GBA1, KCNQ4, TMEM256-PLSCR3, ANG, TSPAN11, CELF3, RIMBP2, DUSP2, RETREG3, CACNB3, CCNG2, SENP3-EIF4A1, DNAJC25, UBE2B, YOD1, DAB2, RNF112, NAPA, CDK3,
CYB5D1, VPS26C, YAP1, SLC22A13, KCTD21, RPUSD4, CHTF8, EBF2, WASHC2A, AEN, HTR1B, GPCPD1, CRB3, FMC1, TRADD, POLR2H, FGFR1OP2, DALRD3, SKAP2, ATP2B4, TMEM150A, KPNA6, PTPRF, STX6, PRR5-ARHGAP8,
BANF1, ZNF408, PAN2, GPC4, GCGR, RGS16, HJURP, PLCB2, ANO1, ST6GAL1, PNO1, RNF43, RITA1, RELB, GALNT4, KRTAP12-1, PUS7L, DEPDC7, LAPTM4A, NOL6, GPR107, CDC37, MAK, MRPL36, MLX,
KIF5A, NECAB3, TMEM134, ELF2, GIPC2, C1QTNF12, SLC25A39, GNB3, VPS33A, ZNF318, CLU, TRAPPC6A, LMLN, TTLL11, MRPL42, LAMB3, CDC42EP4, PLTP, MTCL1, ZPR1, PDE10A, ZFR2, CYB561A3, ZMPSTE24, C4orf54,
EXOC8, SCN7A, ADK, PIGL, NGEF, CAMKK1, FOLR1, CDC40, SPHK2, SETD1B, CASZ1, LFNG, SLC25A19, UNKL, KRT18, IRGC, IFT70A, DTYMK, ESPN, MRPS15, SHISAL2A, WNK1, PRIM1, BMP2K, DNAAF19,
SLC25A26, IQCF2, ATG4D, STK32C, APLP2, AMDHD1, ELK1, CPT1B, CISH, CDCA3, CSMD1, PRELID1, UQCRH, AKR7A2, GPRIN1, GLI3, SLC66A1, ADAMTS3, EEF1AKMT4-ECE2, PCSK7, ATIC, MAPKAP1, ABHD8, GALNT7, SYT8,
ABCD1, FAM219B, PDGFB, NIFK, CA14, IPO11, BTBD19, MRAP, LGR6, TOM1, ARHGEF11, CCNT1, CTCFL, TXNDC11, KMT2E, H4C1, SLC5A10, UBE2J2, LPCAT4, PPIF, EHBP1L1, C1QL4, PAH, MRPL15, GGT1,
DLG2, CIPC, HYAL3, CTSC, SLC43A3, SNRPE, SEPTIN4, PNLIPRP2, LCNL1, DNAJB4, TMC8, PPP1R9B, NT5C1A, YPEL2, CPT1A, RAD51AP1, HOXA4, TNK2, GRIFIN, TNFRSF4, UBAP2, TNRC6A, HNF4A, TFAP2A, C1R,
TCF12, NRP1, AP1B1, ATOX1, HOXD10, MRPL10, CFAP97D1, RHBDL2, SRSF6, ENPP7, CNTRL, PRPSAP1, WNK3, KMT2A, HDDC3, ST20, ARHGEF25, SYNGAP1, CDK5, ALG6, OTOP2, WBP2NL, ZSCAN25, MED12, ITGB5,
ANKRD18A, RGS19, TBC1D4, SSTR3, AGAP6, C2CD3, ZFYVE21, DIAPH2, TCIRG1, C22orf39, ADAT3, VWA3B, UVRAG, MCOLN1, DESI1, CRELD1, TIMM10, FLCN, TLE6, TPRA1, IL4I1, HDLBP, SCAPER, PEMT, FAM110B,
DNAJC16, MTREX, CACNG7, MCCC1, PGRMC2, TRMT61A, DYNLT2B, ATP1B2, SUGP2, UBE2D3, SF3B1, DCTN4, LRRC10B, L3MBTL1, TMEM54, ABCF2, PADI2, TSPAN32, SERINC2, ETV5, PARP3, SMIM7, AMOT, DMC1, ANKRD39,
LTBR, UBE2U, GPR137, TTLL4, WASF1, GADD45B, PSTPIP1, GJB3, TAF6L, NLRC5, RET, CEACAM16, ARID4B, SERPINE2, MMS19, SON, NTF3, FAM228B, USP39, CILP, ASPA, RSPO1, PWP1, DDB1, AXL,
HSPA9, RBL1, CCDC92, SNRPA, GLMN, RALB, MFF, CTSH, FKBP1A, ZDHHC5, AKT1S1, ATP8B2, IL1R1, DYRK1A, KCNRG, CLCN4, TMEM242, VMA12, ZNF2, NFE2L2, CRISPLD1, PRPF6, LTF, UBXN10, IRF9,
QARS1, SHPK, HNRNPD, NATD1, ANO2, SARM1, GCK, TOP3A, ZMYM6, COX5B, SLC7A4, SRFBP1, BTK, HES3, XPO7, TDG, PLIN4, ATP6V1H, LYPD6B, SBK3, TRIB3, ENO3, CLPS, RCAN1, CACUL1,
THAP6, PIP4K2C, TBX21, EIF4A3, ENO4, GALK1, TSC1, SLC25A51, RPS3A, YJU2, INPP5B, GLMP, TIGAR, MRM3, SLC60A2, COQ4, ARL8A, TMEM108, BAD, LRRC37A3, SDC3, PCSK5, SLCO2B1, TNFRSF19, DCTN2,
GRIK5, CLTC, GATB, FCHSD1, DEPP1, GCM2, ODAD3, CRYBG2, TUBA4A, BMF, POU4F2, ESX1, CERK, BAX, ADORA1, GALNS, LAMB2, KIF1B, INSRR, SSBP2, CSNK1D, TIGD5, ZNF274, VPS35L, TIE1,
KDM4B, MFSD1, SMIM13, RASGEF1C, STRADA, AGAP3, TET3, WWP2, RGS3, RPL37, ZNF567, DBI, EPCAM, CACNB4, ARRB2, ZSWIM2, CENPA, WDR81, GLCCI1, MCOLN2, TBCB, CYCS, LZIC, HOXC5, SLC16A6,
BPI, HARBI1, CDK5RAP2, MACF1, IMPDH1, RFX4, HDDC2, FXR2, COMMD8, KLHL12, MRTFA, PSMC3, PIGV, PLA2G12A, TGFB1, THAP2, NR1D1, GGT7, EPSTI1, RPL13A, PRSS33, NRIP3, RCE1, CHCHD5, CSF1R,
GIPC1, RNF157, UIMC1, HCRT, TCF20, HPCA, TTLL9, GPR3, TERB1, MYLK, ANKRD52, AGBL2, GLI4, CLDN19, ATG16L2, PIK3R6, C6orf62, SNAP23, SEMA6A, RHBDF2, FOLR3, LAPTM5, MTSS1, SRP19, TULP3,
ZC3H6, API5, SCYL1, ASPSCR1, WHAMM, GNAI2, ANP32E, MAFB, PLEKHA6, BSCL2, HDAC1, ZNF385B, MTHFR, RLN3, RNF145, ATXN1L, SP140L, HDAC5, MTM1, AQP1, PARP14, RBPMS, PAOX, KDM1A, CORT,
XKR9, GHRHR, RRAGC, SPATA24, VAV2, MKRN3, DLGAP4, STXBP3, PIK3CD, ZNF688, TP53INP1, SLC6A12, MIMS1, RBM14, SPTAN1, SLC33A1, ART5, KCNE4, RNF224, OSGEPL1, THBS3, CCDC78, YIPF1, DOLK, ERMAP,
NLRX1, MINAR1, TMEM41A, MPRIP, RFNG, CCDC28B, FUT4, MLF1, NPEPL1, WDCP, GGN, AHCYL2, ARID3A, PIERCE1, ATP13A3, ARAP1, OVOL3, DMRTA2, FNDC10, HNRNPDL, ORAI1, PRCD, CRIPAK, IQCC, SUDS3,
TRMT44, MLH1, ARL15, MXI1, ARHGAP28, MANBA, CELSR2, GOPC, STAC3, CCDC71, LPIN2, RGL1, SLC22A3, USE1, TMEM38A, RAB7A, HGH1, MORC1, MVK, AKNAD1, RPRD1B, CXCL12, PLIN5, SLC25A25, ANK1,
GADD45G, CCIN, RAB25, ATP7B, WNT10A, MAP3K1, TANC1, DISP2, CPEB3, MYO9B, E2F1, B4GALT2, SAP30BP, PPCS, LRRC7, ARMCX6, IL22RA1, ACOT13, ZNF343, RLF, JMJD1C, PEX10, IGF2BP1, DLST, RGL2,
GSTO1, TBC1D7, IGF2BP2, SAFB2, POLR2M, AQP8, CDK4, PLXNA1, RHOBTB3, SOX8, MYZAP, ZNF436, ALDH1L1, PKP1, MAGEF1, RAB40B, ZNF503, PROB1, SHC2, ZNF469, ZFTRAF1, BIRC5, ZFP62, TBC1D30, TDH,
C2orf42, EPB41, BAG5, RNPEPL1, HLTF, GAL3ST4, DCAF13, RNF41, HPDL, ATP4B, THSD7B, OTUD3, FOXA3, SLC35F6, FAAP24, F8, LZTS3, CAMK2N1, MEF2B, ERBB3, ELP1, KREMEN1, APC2, CR2, SYTL1,
GJA5, PLAAT3, CD52, TMEM121B, SPTA1, SLC48A1, PTMS, SLC39A1, SRGAP3, TFF3, RAD23A, PI4KA, GMCL1, METAP1D, BTBD17, MICOS13, VMA22, NAB2, PROZ, USP48, SGTA, PYGO2, IL12RB1, ZYX, FGF4,
AP1M1, COQ8B, TCERG1L, CLN3, PSMB1, HSPG2, CIMAP1C, RASD1, VRK3, TXNRD3, ZNF706, SP6, SRR, RAB3GAP2, SLC22A23, ACY1, SNX19, GABPB1, GFRA3, CENPV, RPL29, FPR3, REC114, GEMIN7, MYOD1,
JKAMP, MINDY2, TBL1XR1, CDKN2B, LRRC46, HOXC9, VAT1, C1orf50, KCND3, GALC, ITGA7, CYP27C1, SLC25A44, UNC80, JMJD8, SIRT7, MCF2L2, LIG1, ZNHIT2, LUZP1, THAP5, DUSP7, TNFRSF6B, BRDT, ZNF831,
HCK, MYH10, DUSP18, SPI1, TNFRSF18, PIDD1, DMAP1, COMMD9, NUDT22, PEF1, SACK1G, NFE2L1, HMGA1, UBE2L6, GPSM2, TRA2B, NEUROD1, SAMD4A, HIKESHI, LZTFL1, ACHE, PRPF40B, CYB5R3, UBE2H, MRPL14,
TCP11L2, YPEL4, GUCA2A, FAM131C, CREBBP, ELOVL6, CSTB, FOXO4, IFI16, CSF3R, XXYLT1, ACTA1, MKNK1, DLC1, CLDN5, DIAPH3, C11orf21, ORMDL1, NPPC, RTN4RL1, MAPK8IP2, DNAJC4, NFKBID, GZF1, PPP1R1A,
PLSCR1, CHAF1A, ORC4, ADAR, TFF1, SUSD3, MACROH2A1, ARHGAP4, PDCD6IP, BEX4, XPO6, PRR7, VPS8, TMSB10, TAF1, SEMA7A, MEGF9, SLC36A1, PRSS16, C5orf22, PPCDC, TGFA, ARSK, AQP6, BCL2,
CNOT9, IGKV6D-41, POLR1F, UBXN2A, HECTD3, ITM2C, TSNAXIP1, AK2, NOS3, PLPBP, MUC1, DCPH1, EXTL1, FBLN7, SEC62, VPS26A, ACSS2, MED13, SLMAP, ZBED8L, USP28, TNFAIP3, BDNF, SLC25A13, CIMIP2B,
PIANP, PGS1, LCTL, VTN, ARL4D, FOXJ1, DNLZ, ADAM33, LGALS8, MIX23, TASP1, ACYP1, SPTBN5, ANKLE1, ADAM17, MRPL46, COL4A2, TGFB2, STX8, RHBDD1, ATP6V1C2, PDGFA, CTDSP1, NDUFA10, VCF1,
MINDY1, FKSG62, RPUSD1, SLC1A7, SPATA17, CAMTA2, NAA38, GDAP1L1, SLCO3A1, HSPE1, UBTD2, ZNF568, OXER1, FOXF2, PIGZ, XRRA1, MCM7, SLC51A, RCHY1, PLXNB2, GPR55, MT1X, NEGR1, PICALM, PRDM16,
KIFC2, AIRE, TRIM11, FBXO41, USP9X, NMB, ECE1, RXRA, EFNA3, NMNAT3, NDUFA7, ERRFI1, DYNLL2, MAPRE1, GATAD1, TNPO2, HSPB9, HAND1, COL8A2, PEDS1, FGFR1, MEX3A, CC2D1B, PRADC1, GUK1,
PDIA5, PALD1, CST11, NODAL, NT5DC2, PRR11, TTC7B, DGKK, OLIG2, KANTR, RPL12, CEP57, SCO2, MAP7D1, ZC3HAV1L, VIL1, CBX4, SMG6, ZNF202, RPL36A, ACE, CLN8, CAMLG, ELN, VDAC1,
ATP5MC1, GATA1, EPG5, PHACTR2, LPAR5, MIEN1, WDR12, SYTL4, DROSHA, CHRNB2, ADPRM, GPRASP3, EFNA1, HLCS, MZB1, PEX11B, GDF1, MED19, NDUFV3, EPB41L4A, AARS2, B3GAT3, GPR50, KIFC3, CMTR2,
WNT1, TLE2, ZNRD2, DMXL2, TMPO, ADHFE1, MMP24OS, ODC1, MAFG, ACOX2, STAM2, TMEM233, PAGE4, PLA2G4C, WFDC6, NSDHL, HDGFL2, IL10RA, GNG13, SLC38A2, ADAMTS5, NANP, ATP8A2, CSNK2A1, CBFA2T3,
NCR1, RNMT, ZSCAN29, PGC, ARHGAP42, VPS13B, KCTD11, EIF3K, TBPL1, GNB2, GSE1, NCOA6, ANAPC11, CCN2, MARCHF8, STAR, CA1, RASSF4, RBM39, PPP1R14D, CCNB1, TFF2, ANK2, MAFK, C1orf94,
ZSCAN10, SLC38A5, ANXA4, GTPBP6, RPL32, NWD2, MVB12A, DMAC2L, CEP295NL, CNNM4, MORC2, SUV39H1, HOXA1, GRIN2C, CIMIP5, KCNAB2, PAFAH2, SHISA5, MAT2A, MTURN, RDH13, DFFA, DNAAF5, DUSP28, RASGEF1A,
SRPRA, C11orf24, NAA40, TRAJ24, AP4E1, HEXIM1, FBXO24, HPN, MRPL11, TAFA3, RBBP6, KLF16, RIBC1, SLC68A1, RTN4R, UBALD2, GLTPD2, CDHR1, CCDC142, EN1, ACOXL, HEPH, HSD17B14, H2BC5, PDPR,
IL3, EPHA8, NFIX, TMEM8B, MMP17, RAB1B, NOP16, KCNH2, SC5D, SPATA2, RARS1, WBP2, C19orf48P, CCR4, PHKG2, LYNX1-SLURP2, TFDP2, PPHLN1, PITHD1, PARL, HMX3, GIT1, NUP43, ATXN2, CLCN6,
SPINK4, BCL11A, RPLP1, ATM, KIAA0513, HOXB7, HAPSTR1, CDK7, PRMT8, CD68, TECPR1, USP46, C17orf100, MAP3K7CL, ULBP1, DARS1, NTRK3, CALML3, MAB21L3, ANKRD53, GPR173, TAS1R3, RNGTT, CAD, ATF7-NPFF,
PPP6R2, CYB5R5, MIPEP, RBPJL, PANO1, TMEM273, MYADM, ATP6V0C, ZNF709, ASIC1, CDK13, ST3GAL3, IDH3G, CHI3L1, NADK2, NCOR1, KCTD10, TCEA2, MRPS7, LZTS2, SLC20A1, ABCG4, HIVEP3, LCOR, ZBTB32,
LHX4, C9, BTG2, DNAJC5G, GPRIN2, HOMER2, IRF1, RPS6KA4, DACT1, GK, ATP6AP1, S100Z, FBXO36, KLHDC8B, ABCB6, PPFIA1, FCER2, PIK3AP1, SCYL2, OTUD7B, CHMP1B, SPRYD7, NFATC2, EML4, CPS1,
RPL5, APOBEC3C, ARMH1, SFXN4, POLR3C, ODF2L, KCTD5, CERKL, ANP32B, CCDC140, TRIM72, ALG3, PLAAT5, TSR2, GGA2, NDST1, MPZL2, ING1, IFITM5, AKIRIN2, ABHD17B, ARF4, CMC2, CEMIP, PLEKHG6,
DLL4, DCTN5, BCKDHB, C7orf25, ZMYND12, PIH1D1, C12orf57, PTPN18, TNS1, C19orf44, ADAMTSL5, NR2E1, EXD1, SPRYD4, PLEKHH3, SPG21, AQP10, ZDHHC11B, HMMR, SERBP1, P4HB, TRDMT1, KLHDC7A, PINK1, PNKD,
GPNMB, SEMA5A, HES4, ZNF75A, ADIG, KCNIP1, IRX2, SLC45A4, MYEOV, CALR, CHCHD2, TRIB1, ZIC2, SNAI1, ANKRD13C, HMG20B, TMEM256, TNFRSF12A, CHPT1, ACADS, MCOLN3, SMAD7, AKAP11, FBN3, CNPY2,
SRD5A1, SLC41A2, ATAD3B, ZC3H10, GALE, TMPPE, PGBD4, VWA5B2, ALOXE3, ARMC5, DCUN1D4, GDPD1, GDF15, TRMT6, RNF14, ARRDC2, HSP90AB1, PTGES3, FGF11, NPY1R, FAHD2A, C8orf58, THOP1, NDUFS8, TRAC,
LTK, LHX9, VOPP1, CHD5, TRAJ23, PTCH1, ITPKA, DENND4B, PADI3, UBA52, MRE11, USP21, BAHD1, SLC38A7, PPP2R3C, FBXW11, PLXNA3, EFCAB13, GPR162, MROH8, RABEP1, CPSF2, POC5, IGFLR1, AFG2B,
CARHSP1, TNNT2, MITD1, HEXA, AHSP, ABHD15, GLRA1, ZBTB40, CUL3, ATPSCKMT, GMNN, ABCC3, ATXN7L1, UCN2, DNAJC8, ASIC4, UPF2, ZNF440, EIF3B, ZNF510, KMT5A, ZIC3, CLCA1, PBXIP1, CCNYL1,
TMEM179B, RRAS2, LRRC14B, DPF2, FAM151A, ATXN7L3, CCR1, NEURL4, SAMD3, SSR3, ATXN3, DIP2A, CFAP95, CEP95, LRRC38, SOS1, EMILIN3, THAP3, ALDH6A1, JSRP1, TMPRSS4, SSX2IP, ZNF212, OSBP2, MAP3K13,
PTPRS, LIMD2, NEU1, CPVL, TTC14, DNPH1, ART4, ATG16L1, EXOC1, ZSWIM3, ANKRD65, CORO7-PAM16, TAF1D, CRPPA, SLC39A11, RGR, SMG5, SRSF2, PYY, TBX15, NUDT16L1, SREBF1, NUTM1, DUOXA2, UBR5,
LEPROT, CROCC2, YAF2, ICAM2, C2orf92, DPP7, BRAP, RPL36A-HNRNPH2, NCSTN, OLIG3, ZNF710, FASTKD1, DOCK11, ANKDD1B, PDCD2L, RTL8C, GGA1, C1orf159, MIB2, RBM38, NADK, OSBPL8, TBCCD1, GALT, NAA80,
AXIN1, USP2, TCEANC2, TIMM13, PHYHD1, CHKA, EHMT1, COL1A1, PUS1, COPS7B, CACNA1D, CLCNKA, FAM156A, HPS5, IRX2-DT, MIA2, LSS, PYCR2, AEBP2, NDOR1, EEF1A2, KLF17, PGBD2, TRIM33, CELA2B,
TMEM107, PLCD1, GOLPH3, TMSB15A, PLEKHN1, MRPL53, REM1, INTS6, CPXM1, FIG4, UBXN6, SLC41A1, TNFRSF1B, MCAM, NKX2-2, PVALEF, BRCA2, TMIGD2, SH3BP4, HSPB2-C11orf52, SEPTIN10, TUBA8, HSF2BP, RCAN3, DNAJB5,
VPS13D, STARD5, EIF4A1, CDK20, CPNE2, ANKRD26, SMIM19, MARCHF2, EIF3H, C2orf81, PALM3, LPP, IMP4, FHOD3, ATAD3A, MEF2C, LURAP1, SLC25A32, THAP8, E4F1, RHEBL1, ZNHIT1, KRT75, CDK5RAP3, MSX1
